Organism: Homo sapiens
Source: miEAA, miRPathDB GO Biological process mature

microRNAs (68):
hsa-miR-92a-3p, hsa-miR-451a, hsa-miR-9-5p, hsa-miR-184, hsa-let-7c-5p, hsa-miR-30a-5p, hsa-miR-101-3p, hsa-miR-144-3p, hsa-miR-206, hsa-miR-185-5p, hsa-miR-126-3p, hsa-miR-29b-3p, hsa-miR-33b-5p, hsa-miR-196a-5p, hsa-miR-203a-3p, hsa-miR-125a-5p, hsa-miR-5003-5p, hsa-miR-140-5p, hsa-miR-143-3p, hsa-miR-448, hsa-miR-155-3p, hsa-miR-125b-5p, hsa-miR-124-3p, hsa-miR-200a-3p, hsa-miR-128-3p,
hsa-miR-9-3p, hsa-miR-222-3p, hsa-miR-429, hsa-miR-148a-3p, hsa-miR-200b-3p, hsa-miR-133b, hsa-miR-26a-5p, hsa-miR-130a-3p, hsa-miR-221-3p, hsa-miR-133a-3p, hsa-miR-106a-5p, hsa-miR-138-5p, hsa-miR-29c-3p, hsa-miR-21-5p, hsa-miR-218-5p, hsa-miR-29a-3p, hsa-miR-23a-3p, hsa-miR-199a-5p, hsa-miR-369-5p, hsa-miR-33a-5p, hsa-miR-139-5p, hsa-miR-1181, hsa-miR-298, hsa-miR-155-5p, hsa-miR-181a-5p,
hsa-miR-200c-3p, hsa-miR-34a-3p, hsa-miR-23b-3p, hsa-miR-92a-1-5p, hsa-miR-663a, hsa-miR-18a-5p, hsa-miR-135a-5p, hsa-miR-494-3p, hsa-miR-339-3p, hsa-miR-205-5p, hsa-miR-96-5p, hsa-miR-145-5p, hsa-miR-34a-5p, hsa-miR-223-3p, hsa-miR-27a-3p, hsa-miR-146a-5p, hsa-miR-22-3p, hsa-miR-1-3p

microRNA set: response to organonitrogen compound
